GO term: positive regulation of chondrocyte proliferation
Species: Macaca mulatta
Database: Gene Ontology annotations
Description: Any process that increases the frequency, rate or extent of the multiplication or reproduction of chondrocytes by cell division, resulting in the expansion of their population. A chondrocyte is a polymorphic cell that forms cartilage.
Identifier: GO:1902732
Synonyms: positive regulation of cartilage cell proliferation; positive regulation of chondrocyte cell proliferation; up regulation of cartilage cell proliferation; up regulation of chondrocyte cell proliferation; up regulation of chondrocyte proliferation; up-regulation of cartilage cell proliferation
Parent terms: is a positive regulation of cell population proliferation
Regulates: positively regulates chondrocyte proliferation
Aspect: biological process
Evidence codes: IEA electronic annotation

Genes annotated directly: involved in, IEA (4):
- LTF (lactotransferrin)
- SIRT6 (sirtuin 6)
- SIX2 (SIX homeobox 2)
- SOX9 (SRY-box transcription factor 9)
